Organism: Caenorhabditis elegans
Source: Gene Ontology annotations
Aspect: biological process
Evidence codes: IBA biological aspect of ancestor; ISS sequence or structural similarity

Genes annotated directly (3):
- uev-1 (Ubiquitin-conjugating enzyme E2 ): involved in, IBA
- ubc-13 (Ubiquitin-conjugating enzyme E2 13): involved in, IBA
- prp-19 (Pre-mRNA-processing factor 19): involved in, ISS

GO term: protein K63-linked ubiquitination
A protein ubiquitination process in which a polymer of ubiquitin, formed by linkages between lysine residues at position 63 of the ubiquitin monomers, is added to a protein. K63-linked ubiquitination does not target the substrate protein for degradation, but is involved in several pathways, notably as a signal to promote error-free DNA postreplication repair.
Identifier: GO:0070534
Synonyms: protein K63-linked polyubiquitination
Parent terms: is a protein polyubiquitination
